NONHSAG010982
Homo sapiens, miEAA, NPInter precursor

microRNAs (9):
hsa-mir-137, hsa-mir-148a, hsa-mir-148b, hsa-mir-181c, hsa-mir-320a, hsa-mir-411, hsa-mir-448, hsa-mir-6807, hsa-mir-98
